cell-substrate junction
Homo sapiens, Gene Ontology annotations

A cell junction that forms a connection between a cell and the extracellular matrix.

Identifier: GO:0030055
Synonyms: cell-matrix junction
Parent terms: is a anchoring junction
Child terms with annotated genes: focal adhesion (403); muscle tendon junction (4); hemidesmosome (9)
Aspect: cellular component
Further genes annotated only to more specific terms: 408
Evidence codes: IBA biological aspect of ancestor; IEA electronic annotation; ISS sequence or structural similarity; NAS non-traceable author statement

Genes annotated directly (6):
- DMD (dystrophin): located in, ISS; IEA
- FERMT3 (FERM domain containing kindlin 3): is active in, IBA
- PGM5 (phosphoglucomutase 5): is active in, IBA | located in, IEA
- SORBS1 (sorbin and SH3 domain containing 1): is active in, IBA | located in, ISS
- SORBS3 (sorbin and SH3 domain containing 3): is active in, IBA
- VCL (vinculin): located in, NAS PMID:2116004
